# GGCCCAC

Organism: Mus musculus
Source: miEAA, miRBase Seed family mature

microRNAs (1):
- mmu-miR-7655-5p
